# altered transforming growth factor-beta Smad dependent signaling pathway

Organism: Homo sapiens
Source: Rat Genome Database Pathway Ontology annotations
Evidence codes: IMP mutant phenotype; TAS traceable author statement

A transfoming growth factor-beta Smad dependent signaling pathway that deviates from what its normal course should be. Altered TGF-beta Smad dependent signaling has been implicated in vascular conditions and tumorigenesis.

Genes annotated directly (7):
- SMAD2 (SMAD family member 2): TAS PMID:17613544; TAS PMID:18662538
- SMAD3 (SMAD family member 3): IMP PMID:18772397; TAS PMID:17613544
- SMAD4 (SMAD family member 4): IMP PMID:18772397; TAS PMID:17613544; TAS PMID:18662538; 1 more
- SMAD7 (SMAD family member 7): TAS PMID:18662538
- TGFB1 (transforming growth factor beta 1): TAS PMID:17613544; TAS PMID:18313409
- TGFBR1 (transforming growth factor beta receptor 1): TAS PMID:17613544; TAS PMID:18313409
- TGFBR2 (transforming growth factor beta receptor 2): IMP PMID:18772397; TAS PMID:17613544; TAS PMID:18313409; 2 more

Identifier: PW:0000614
Parent terms: is a transforming growth factor-beta Smad dependent signaling pathway; is a altered transforming growth factor-beta signaling pathway; is a altered signaling pathway pertinent to development
